Organism: Saccharomyces cerevisiae S288C
Source: Gene Ontology annotations
Aspect: biological process
Evidence codes: IBA biological aspect of ancestor; IDA direct assay; IEA electronic annotation; IMP mutant phenotype

Genes annotated directly (5):
- DGA1 (diacylglycerol O-acyltransferase): involved in, IMP PMID:11751830
- LRO1 (phospholipid:diacylglycerol acyltransferase): involved in, IDA PMID:10747858; IMP PMID:10747858; IBA; IEA
- SCS3 (fatty acyl-CoA diphosphatase): involved in, IEA
- YFT2 (Yft2p): involved in, IEA
- YPR147C (bifunctional triacylglycerol lipase/ester hydrolase): involved in, IEA

Further genes annotated to more specific terms (6):
ATG8, CDS1, LDB16, NEM1, PSD1, SEI1

GO term: lipid storage
The accumulation and maintenance in cells or tissues of lipids, compounds soluble in organic solvents but insoluble or sparingly soluble in aqueous solvents. Lipid reserves can be accumulated during early developmental stages for mobilization and utilization at later stages of development.
Identifier: GO:0019915
Synonyms: lipid retention; retention of lipids; sequestration of lipids; storage of lipids
Parent terms: is a nutrient storage
Child terms with annotated genes: lipid droplet formation (8)
